GO term: endoplasmic reticulum
Species: Candidozyma auris
Database: Gene Ontology annotations
Description: The irregular network of unit membranes, visible only by electron microscopy, that occurs in the cytoplasm of many eukaryotic cells. The membranes form a complex meshwork of tubular channels, which are often expanded into slitlike cavities called cisternae. The ER takes two forms, rough (or granular), with ribosomes adhering to the outer surface, and smooth (with no ribosomes attached).
Identifier: GO:0005783
Synonyms: ER
Parent terms: is a intracellular membrane-bounded organelle; part of cytoplasm; part of endomembrane system
Child terms with annotated genes: endoplasmic reticulum lumen (1); rough endoplasmic reticulum (2); perinuclear endoplasmic reticulum (8); endoplasmic reticulum subcompartment (47); endoplasmic reticulum protein-containing complex (9)
Aspect: cellular component
Evidence codes: IEA electronic annotation

Genes annotated directly: located in, IEA (23):
- B9J08_000756
- B9J08_002034
- B9J08_002804
- B9J08_002823
- B9J08_002835
- B9J08_003482
- B9J08_003598
- B9J08_004042
- B9J08_004206
- B9J08_004221
- B9J08_004947
- B9J08_005000
- B9J08_005165
- B9J08_005351
- CJI97_000400
- CJI97_001858
- CJI97_001955
- CJI97_002765
- CJI97_002890
- CJI97_003717
- CJI97_004270
- CJI97_005027
- PMR1 (Ca(2+)/Mn(2+)-transporting P-type ATPase PMR1)

Further genes annotated to more specific terms (46):
- B9J08_000519
- B9J08_000681
- B9J08_000749
- B9J08_000778
- B9J08_001183
- B9J08_001216
- B9J08_001228
- B9J08_001365
- B9J08_001411
- B9J08_001579
- B9J08_001612
- B9J08_002380
- B9J08_002807
- B9J08_002819
- B9J08_003324
- B9J08_003347
- B9J08_003360
- B9J08_003502
- B9J08_003612
- B9J08_004046
- B9J08_004182
- B9J08_004587
- B9J08_004938
- B9J08_005204
- B9J08_005283
- B9J08_005295
- B9J08_005400
- CJI97_000894
- CJI97_000918
- CJI97_001193
- CJI97_001207
- CJI97_001239
- CJI97_001925
- CJI97_002367
- CJI97_002374
- CJI97_002454
- CJI97_002660
- CJI97_003519
- CJI97_003596
- CJI97_003978
- CJI97_004139
- CJI97_004207
- CJI97_004357
- CJI97_004410
- CJI97_005388
- ERG11 (sterol 14-demethylase)
